# RHD

Organism: Homo sapiens
Source: miEAA, NPInter mature

microRNAs (11):
- hsa-miR-2053
- hsa-miR-320c
- hsa-miR-224-3p
- hsa-miR-320b
- hsa-miR-21-3p
- hsa-miR-513c-5p
- hsa-miR-320d
- hsa-miR-320a-3p
- hsa-miR-671-3p
- hsa-miR-4293
- hsa-miR-522-3p
